Adherens Junction Assembly (Cadherins)
Homo sapiens, Enrichr library Elsevier Pathway Collection

Set type: genes taking part in a curated pathway
Resource: http://www.transgene.ru/disease-pathways/

Genes (30):
- PTPN1 (protein tyrosine phosphatase non-receptor type 1)
- RAC1 (Rac family small GTPase 1)
- APC (APC regulator of Wnt signaling pathway)
- CDH3 (cadherin 3)
- DLL1 (delta like canonical Notch ligand 1)
- CTNNB1 (catenin beta 1)
- AFDN (afadin, adherens junction formation factor)
- MET (MET proto-oncogene, receptor tyrosine kinase)
- RHOA (ras homolog family member A)
- YES1 (YES proto-oncogene 1, Src family tyrosine kinase)
- EPB41 (erythrocyte membrane protein band 4.1)
- SRC (SRC proto-oncogene, non-receptor tyrosine kinase)
- JUP (junction plakoglobin)
- IQGAP1 (IQ motif containing GTPase activating protein 1)
- CDH2 (cadherin 2)
- CDH1 (cadherin 1)
- LEF1 (lymphoid enhancer binding factor 1)
- PTEN (phosphatase and tensin homolog)
- CLIP1 (CAP-Gly domain containing linker protein 1)
- VCL (vinculin)
- MAGI1 (membrane associated guanylate kinase, WW and PDZ domain containing 1)
- SNAI2 (snail family transcriptional repressor 2)
- MAGI2 (membrane associated guanylate kinase, WW and PDZ domain containing 2)
- CTNND1 (catenin delta 1)
- FER (FER tyrosine kinase)
- NOTCH1 (notch receptor 1)
- CTNNA1 (catenin alpha 1)
- AKT1 (AKT serine/threonine kinase 1)
- FYN (FYN proto-oncogene, Src family tyrosine kinase)
- CDC42 (cell division cycle 42)
